Organism: Homo sapiens
Source: ChEA3 tissue library, brain
Content: genes co-expressed with the factor in samples of this tissue

Co-expressed genes (300):
CTD-2182N23.1, OR5P1P, CICP24, RPL7P20, SLC25A6P4, SLC66A1LP, IL17REL, SPATS2, IGKV1OR-3, ADGRF5P2, EEF1A1, RP4-743O11.1, CDC20, PHGDH, MFAP2, RPL18A, TMEM98, UQCR11, RPL18, AQP12B, RPS15, RPL3, RPS5, EIF1, PIMREG,
GSTP1, KIF22, NONO, PLK1, PEMT, SKA3, UCP2, RPS3, CDCA3, RP11-241F15.10, SMG9, RAN, RBX1, KIF2C, FZD10, SSR4, EIF3L, ZWINT, PCIF1, CKS1B, CNOT7P2, C11orf98, AKR7L, RPL5, ATP5MC2,
MIF, CLEC2D, SUMO2, SERTM2, NKIRAS2, HNRNPA1, MARCKSL1, RPS11, PHPT1, RP11-1281K21.2, ESPL1, NAA38, EIF2B1, DMC1, RP11-680G24.4, RCC2P7, CCNF, JPT1, DAXX, TUFM, TLR5, RPSA, COPS6, FGFR1, ECHS1,
UBE2C, RDH10, LDHAP5, RPL19, RPS10, YIF1B, HMGB2, OR7E2P, MCM7, SMARCD1, TRAPPC5, MND1, CUTA, POLR2H, RPS3AP54, SLC19A4P, CIAO2B, RPLP1, SLC25A6, RP11-713C19.1, LRRC75A, CZIB, PVRIG2P, TPST2P1, PCBP1,
RPS18, NDUFB7, UROC1, SMIM26, ILF2, SPAG5, RPL8, CTD-2021A8.2, RPLP0, MEA1, YIPF3, MACROH2A1, H3P6, RPS14, HEBP1, APOA5, SNRPC, OR51B5, ZNF581, ARHGAP42P3, HNRNPH3, BIRC5, R3HCC1, C19orf53, EXOSC8,
PPP1CA, RPL15, ITPA, CTD-2535P7.1, KRT8P17, NPM1, PHB1P3, LYRM4, RP11-427E4.1, BUD31, EHMT1, DYNLL1, RPL17P2, ID3, LSM4, OR5K3, SLC25A6P6, AC004911.2, HNRNPA2B1, RP4-663N10.2, FMC1, TROAP, HMGN2, DCANP1, PCBP2,
TPGS2, ELOB, VPS72, RP11-126O22.6, SDCBP2P1, RMI2, ATRAID, TULP3P1, AC010141.4, PSMB6, RPS27, TPX2, ARF1, ALOX15P2, FAU, NPM1P30, HSD17B10, NDUFS8, LSM7, RHNO1, SERF2, LIMD2, SPDYE3, SYNGR4, TMEM14B,
BCKDK, RPS16, FSCB, MYL6B, GLI3, ERN2, RP11-536P16.4, NT5DC4, RPS24P12, MRPS24, NUBP2, RP3-468K18.7, RPL30, OR2E1P, METTL22, TMEM105, RP11-318K12.3, OR7E117P, SDR39U1, SCAND1, CCDC12, DEFB132, TRIM64C, OR10H1, VKORC1,
MAGOHB, MSX1, HMGB1P31, KIF4A, CTD-2342I9.1, NGDN, TSPAN6, OR4C10P, OR5M11, RP11-512G4.1, SLC25A5, RP1-209B5.2, B9D2, RP11-63K6.1, NANOGP9, RP11-552E4.2, UBE2I, RP11-68L18.2, IFT22, CYC1, EMC6, C12orf57, PCCB, TGIF1P1, ANAPC11,
SEC61B, SNRPB, RPL23AP89, WDR18, RPSAP14, HHAT, RPL10, ATG101, MACROH2A2, DAD1, GFI1B, COPS9, LAPTM4B, RPL12P38, AGTRAP, BTF3, ATP6V1G1, DRG1, POLE3, DGCR6L, RPL14, SLC25A37, SAE1, RP11-77K12.7, TUBB,
SAA3P, P2RX5-TAX1BP3, FTLP5, POP4, NANOG, OTUB1, MAD2L1, PPIAP29, RP11-69I13.1, GREB1, THOC6, GTF3C2, FCAMR, WIZP1, STX10, PARK7, SELENBP1, EEF1B2P7, THAP11, CHID1, APEX1, RACK1, EPB42, RP11-793H13.12, HMBS,
DPH5, PHB1, PTBP1, ZSWIM7, RCC2, NDUFA7, WASH6P, RPSAP38, DALRD3, PPP2R3B, PSMB4, COMMD5, RP11-276H19.4, TYMS, RPL7P33, ZP3, SSR2, RPL3P11, KRT18P61, MYCN, TAX1BP3, MT1H, SNRPD2, TRIM63, MRPL11

Transcription factor: NFYC (nuclear transcription factor Y subunit gamma)
